Disease: granulomatosis with polyangiitis
Species: Xenopus tropicalis
Database: Alliance of Genome Resources disease annotations
Description: An autoimmune disease that is characterized by necrotizing granulomatous inflammation of the upper and lower respiratory tract, glomerulonephritis, vasculitis, and the presence of antineutrophil cytoplasmatic autoantibodies (ANCAs) in patient sera, and is located in lung, located in kidney, located in skin resulting from an autoimmune attack by antineutrophil cytoplasmic antibodies against small and medium-size blood vessels.
Identifier: DOID:12132
Synonyms: necrotizing respiratory granulomatosis; Wegener's granulomatosis; Wegener's syndrome; Wegener granulomatosis; Wegener granulomatosis, formerly; WG
Parent terms: is a autoimmune disease of blood; is a interstitial lung disease; is a skin disease; is a kidney disease; is a Anti-Neutrophil Cytoplasmic Antibody-Associated Vasculitis
Evidence codes: IEA electronic annotation

Associated genes (10):
- ccr2 (chemokine (C-C motif) receptor 2): implicated via orthology, IEA based on CCR5 (Hsa) | marker via orthology, IEA based on CCR3 (Hsa)
- cd36 (CD36 molecule (CD36 blood group)): marker via orthology, IEA based on CD36 (Hsa)
- cd36l (CD36 molecule (thrombospondin receptor)-like): marker via orthology, IEA based on CD36 (Hsa)
- cd40lg (CD40 ligand (TNF superfamily, member 5, hyper-IgM syndrome)): marker via orthology, IEA based on CD40LG (Hsa)
- ctla4 (cytotoxic T-lymphocyte associated protein 4): implicated via orthology, IEA based on CTLA4 (Hsa)
- igf1 (insulin like growth factor 1): marker via orthology, IEA based on IGF1 (Hsa)
- il10 (interleukin 10): implicated via orthology, IEA based on IL10 (Hsa)
- LOC100497748 (thrombomodulin): marker via orthology, IEA based on THBD (Hsa)
- thbd (thrombomodulin): marker via orthology, IEA based on THBD (Hsa)
- vtn (vitronectin): implicated via orthology, IEA based on VTN (Hsa)
